lens fiber cell
Danio rerio, FishEnrichr library Anatomy GeneRIF Predicted zscore

Set type: genes predicted for the term from their co-expression with genes already linked to it

Genes (51):
akap12b, anln, apela, aurkb, brca2, ccnd1, cdh1, chd7, ctcf, cyp11a1.1, cyp26a1, ddx27, ddx39ab, desi2, dvl2, epb41l5, epcam, etv4, fbl, fgfr1a, fzd7b, gdf3, gna13b, gpc4, hdac1,
hmmr, kif11, lnx2b, med24, metap2b, mid1ip1l, mtrex, nanog, plxnb2a.1, pou5f3, rac1a, rbmx, ruvbl1, sae1, sall4, smarca4a, smo, snai1a, sox11b, tbx16, tdgf1, tjp3, uhrf1, vangl2, yap1,
znf574
